Organism: Bos taurus
Source: Gene Ontology annotations
Aspect: molecular function
Evidence codes: IBA biological aspect of ancestor; IEA electronic annotation

Genes annotated directly (1):
- RPIA: enables, IEA; IBA

GO term: ribose-5-phosphate isomerase activity
Catalysis of the reaction: aldehydo-D-ribose 5-phosphate = D-ribulose 5-phosphate.
Identifier: GO:0004751
Synonyms: 5-phosphoribose isomerase activity; D-ribose 5-phosphate isomerase activity; D-ribose-5-phosphate aldose-ketose-isomerase activity; D-ribose-5-phosphate ketol-isomerase activity; pentose phosphate isomerase (PPI); phosphopentoseisomerase activity
Parent terms: is a intramolecular oxidoreductase activity, interconverting aldoses and ketoses
